Organism: Homo sapiens
Source: Enrichr library Rummagene signatures
Set type: gene sets mined from supplementary tables of open-access papers
Resource: https://rummagene.com/

Labelled down (21):
- VPS26C (VPS26 endosomal protein sorting factor C)
- PLA2G4A (phospholipase A2 group IVA)
- BCKDK (branched chain keto acid dehydrogenase kinase)
- ARF3 (ARF GTPase 3)
- SACK1G (scaffolding CK1 anchoring protein G)
- NAXE (NAD(P)HX epimerase)
- FIBP (FGF1 intracellular binding protein)
- ITPK1 (inositol-tetrakisphosphate 1-kinase)
- ETS2 (ETS proto-oncogene 2, transcription factor)
- HPS1 (HPS1 biogenesis of lysosomal organelles complex 3 subunit 1)
- DEDD (death effector domain containing)
- G6PD (glucose-6-phosphate dehydrogenase)
- SIPA1 (signal-induced proliferation-associated 1)
- ECHS1 (enoyl-CoA hydratase, short chain 1)
- HCLS1 (hematopoietic cell-specific Lyn substrate 1)
- BLOC1S1 (biogenesis of lysosomal organelles complex 1 subunit 1)
- DNAJC8 (DnaJ heat shock protein family (Hsp40) member C8)
- RAC2 (Rac family small GTPase 2)
- LGALS1 (galectin 1)
- MRPS16 (mitochondrial ribosomal protein S16)
- DCTN2 (dynactin subunit 2)

Gene list: PMC10235775-Table 6.Xlsx-High-Risk Vs down-regulated-Genes Leukemia
Study: PMC10235775
